# spermidine catabolic process

Organism: Bos taurus
Source: Gene Ontology annotations
Aspect: biological process
Evidence codes: IBA biological aspect of ancestor; IEA electronic annotation

The chemical reactions and pathways resulting in the breakdown of spermidine, N-(3-aminopropyl)-1,4-diaminobutane.

Genes annotated directly (1):
- PAOX (polyamine oxidase): involved in, IEA; IBA

Identifier: GO:0046203
Synonyms: spermidine breakdown; spermidine catabolism; spermidine degradation
Parent terms: is a polyamine catabolic process; is a spermidine metabolic process
